Organism: Homo sapiens
Source: Comparative Toxicogenomics Database

Marker or mechanism genes (44):
- AICDA (activation induced cytidine deaminase): PMID 21305519
- C1S (complement C1s): PMID 11390518
- C4B (complement C4B (Chido/Rodgers blood group)): PMID 20452682
- CD28 (CD28 molecule): PMID 15494542, 19077085
- CD40LG (CD40 ligand): PMID 15494542
- COL1A1 (collagen type I alpha 1 chain): PMID 25055964
- COPA (coat protein complex I subunit alpha): PMID 25894502
- CRYAA (crystallin alpha A): PMID 21850155
- CRYBB2 (crystallin beta B2): PMID 21850155
- CXCR3 (C-X-C motif chemokine receptor 3): PMID 12517959
- EGR1 (early growth response 1): PMID 25055964
- F8 (coagulation factor VIII): PMID 11886462
- FAS (Fas cell surface death receptor): PMID 22536412, 2545777, 26590112
- FBL (fibrillarin rRNA 2'-O-methyltransferase): PMID 19077085, 8738957, 9693280
- FCGR2B (Fc gamma receptor IIb): PMID 10848805
- HARS1 (histidyl-tRNA synthetase 1): PMID 23256773
- HCK (HCK proto-oncogene, Src family tyrosine kinase): PMID 33617879
- HMGCR (3-hydroxy-3-methylglutaryl-CoA reductase): PMID 23953224
- HP (haptoglobin): PMID 16597321
- HPX (hemopexin): PMID 18641331
- HSPA9 (heat shock protein family A (Hsp70) member 9): PMID 21850155
- IFNG (interferon gamma): PMID 19077085, 9647229
- IL17A (interleukin 17A): PMID 21227906
- IL4 (interleukin 4): PMID 19077085, 7871386, 8898950
- IL6 (interleukin 6): PMID 19077085
- ITGB6 (integrin subunit beta 6): PMID 25055964
- KRT19 (keratin 19): PMID 25055964
- PECAM1 (platelet and endothelial cell adhesion molecule 1): PMID 10848805
- PF4 (platelet factor 4): PMID 20162249
- PTPN22 (protein tyrosine phosphatase non-receptor type 22): PMID 21341673
- RAPSN (receptor associated protein of the synapse): PMID 9668287
- RBP3 (retinol binding protein 3): PMID 20007828, 21850155
- SIAE (sialic acid acetylesterase): OMIM 613551
- SIRT1 (sirtuin 1): PMID 23993977
- SOD2 (superoxide dismutase 2): PMID 21850155
- STAT3 (signal transducer and activator of transcription 3): PMID 25038750
- TG (thyroglobulin): PMID 27869686
- TGFB2 (transforming growth factor beta 2): PMID 25055964
- TIMP1 (TIMP metallopeptidase inhibitor 1): PMID 25055964
- TNFAIP3 (TNF alpha induced protein 3): PMID 24453940
- TNFRSF1A (TNF receptor superfamily member 1A): PMID 21074606
- TNFRSF4 (TNF receptor superfamily member 4): PMID 9766631
- TPO (thyroid peroxidase): PMID 27869686
- TSSK1B (testis specific serine kinase 1B): PMID 15140057

Therapeutic target genes (1):
- B2M (beta-2-microglobulin): PMID 21793797

Disease: Autoimmune Diseases
Identifier: MESH:D001327
